# rRNA 2'-O-methylation

Organism: Homo sapiens
Source: Gene Ontology annotations
Aspect: biological process
Evidence codes: IDA direct assay; IMP mutant phenotype; NAS non-traceable author statement; TAS traceable author statement

The addition of a methyl group to the 2'-oxygen atom of a nucleotide residue in an rRNA molecule during ribosome biogenesis.

Genes annotated directly (8):
- FBL (fibrillarin rRNA 2'-O-methyltransferase): involved in, NAS PMID:39570315
- FBLL1 (fibrillarin like rRNA 2'-O-methyltransferase 1): involved in, NAS PMID:39570315
- MRM1 (mitochondrial rRNA methyltransferase 1): involved in, TAS
- MRM2 (mitochondrial rRNA methyltransferase 2): involved in, IMP PMID:32652011; IDA PMID:34135320; TAS
- MRM3 (mitochondrial rRNA methyltransferase 3): involved in, TAS
- NOP56 (NOP56 ribonucleoprotein): involved in, NAS PMID:39570315
- NOP58 (NOP58 ribonucleoprotein): involved in, NAS PMID:39570315
- SNU13 (small nuclear ribonucleoprotein 13): involved in, NAS PMID:39570315

Complexes and other annotated entities (2):
- Box C/D snoRNA-guided RNP methyltransferase complex, FBL variant: involved in, NAS PMID:39570315
- Box C/D snoRNA-Guided RNP methyltransferase complex, FBLL1 variant: involved in, NAS PMID:39570315

Identifier: GO:0000451
Parent terms: is a rRNA methylation
